Organism: Homo sapiens
Source: miEAA, miRWalk Pathways mature

microRNAs (25):
hsa-let-7a-5p, hsa-let-7b-5p, hsa-miR-124-3p, hsa-miR-133a-3p, hsa-miR-135b-5p, hsa-miR-140-5p, hsa-miR-142-3p, hsa-miR-143-3p, hsa-miR-146b-3p, hsa-miR-18a-5p, hsa-miR-192-5p, hsa-miR-196a-5p, hsa-miR-204-5p, hsa-miR-21-5p, hsa-miR-215-5p, hsa-miR-218-5p, hsa-miR-224-5p, hsa-miR-26b-5p, hsa-miR-29b-3p, hsa-miR-29c-3p, hsa-miR-30c-5p, hsa-miR-32-5p, hsa-miR-335-5p, hsa-miR-34a-5p, hsa-miR-98-5p

microRNA set: WP322 Osteoblast
